# Kdm2a (lysine (K)-specific demethylase 2A)

Organism: Mus musculus
Source: DoRothEA, low-confidence levels D and E
Confidence scale: A (highest, curated) to E (lowest, predicted from motifs or co-expression)

Confidence E, negative mode of regulation (1):
- Ereg (epiregulin)

Confidence E, positive mode of regulation (590):
Prpf4b, Etv3, Ankrd11, Stat5a, Ino80d, Mark2, Nr2c2, Arih2, Csnk1d, Eml4, Celf1, Ppp1r9b, Dvl3, Ep300, Prdm15, Ehmt1, Pcf11, Txlna, Pbx2, Ep400, Casp8, Ppp6r1, Smg6, Qser1, Ube2z,
Sec16a, Adar, Setd5, Hectd4, Usp42, Ago3, Sipa1l3, Prr14l, Prpf8, Rnf213, Ewsr1, Sltm, Bptf, Pi4kb, Nfatc2ip, Dip2a, Psmd11, Nsd2, Phf2, Akap5, Tex10, Gtf3c1, Dnmt3a, Zfp207, Cic,
Atr, Chfr, Rnf169, Hgs, Brd2, Eya3, Ddhd1, Stat5b, Cpsf6, Gpbp1l1, Gpn3, Ppp6r3, Ddx39b, Morc2a, Ambra1, Zfyve26, Vti1a, Tial1, Madd, Bcl9l, Usp4, Parp12, Polg, Kmt2d, Zbtb40,
Nipbl, Tet3, Sap30bp, Lemd2, Mnt, Stk4, Kdm1a, Hdac3, Tdg, Gcn1, Plekhm1, Tmem184b, Smcr8, Celsr1, Daxx, Son, Zzef1, Ahdc1, Zfp128, Cmtr1, Ncapd3, Ankrd52, Zfp746, Arhgef2, Nono,
Polr3e, Arid3a, Cdk12, Ccdc85c, Zbed4, Rnf19b, Tet2, Rnps1, Map3k4, Srgap2, Gpn2, Zbtb43, Nsd1, Zfp202, Gpatch2l, Hcfc1, Usp20, Upf1, Srcap, Gmeb2, Mideas, Man2a2, Usp7, Plekhm2, Hnrnph1,
Tbc1d22b, Cdk5rap2, Clstn3, Dot1l, Myo9b, Kat6a, Iffo2, Atp11a, Polr3a, Wdr37, Adnp, Top3a, Gpatch8, Rnf40, Usp24, Ptpn1, Zfp592, Tmem63b, Trim13, Cept1, Fnbp4, Maml1, Chd2, Slc13a5, Phrf1,
Ralgapa2, Sh3pxd2a, Rnf44, Fbrs, Pom121, Sugp2, Mical3, Bicra, Nin, Mprip, Abcc1, Safb, Hdac4, Rreb1, Inava, Nfrkb, Edc4, Susd6, Tnpo2, Dab2ip, Plxna1, Senp5, Pdxdc1, Trim39, Hnrnpk,
Rufy1, Acin1, Chd8, Tut7, Phf21a, Osbpl2, Nrf1, Pigg, Mta2, Msl1, Atosb, Zfp78, Adam17, Gigyf2, Mdc1, Srsf4, Fkbp15, Phf19, Ccar2, Cdk13, Taf8, Mbd1, Sart3, Gapvd1, Ist1,
Smg7, Atn1, Rnf216, Ago1, Sin3b, Kdm2b, Ubtf, Flii, Zbtb35, Tmem14c, Kazn, Brd4, Wipf2, Zfp318, Prpf40b, Ptpn23, Map4k4, Tmem131, Sbno1, Arap1, Snrnp200, Nagk, Zfp957, Npepps, Asb6,
Srrm1, Stk35, Ankle1, Zfp324, Clcn7, Entpd4b, Rnf31, Ikbkb, Bap1, Setx, Fam184b, Cnot2, Cramp1, Il15, Dhx38, Pogk, Baz2a, Sh3bp2, Nup188, Chmp7, Rubcn, Map3k14, Abhd16a, Zfp655, Prrc2c,
Sfpq, Rfx1, Kdm5c, Rai1, Cdc25b, Pank4, Zmiz1, Kmt2b, Tbc1d9b, Strip1, Cntrob, Srrm2, Nxf1, Dennd4b, Prrc2a, Patl1, Dip2b, Phf8, Asap1, Tulp4, Zc3hav1, Fbxo42, Prdm10, Med24, Frmd8,
Mapkbp1, Msl2, Ankfy1, Foxj2, Meioc, Mecp2, Entpd4, Suds3, Socs7, Dnm2, Atp6v0a1, Gbf1, Strn4, Sox2, Proser1, Kdm3b, Sf1, Vps53, Cox7a2l, Clcn6, Ncoa3, Rbbp6, Nfkb1, Whamm, Nom1,
Rcor1, Mapre3, Nrbp1, Sfswap, Hmbox1, Kif21b, Morc2b, Ube2i, Pip5k1a, Proser3, Nufip2, Zfp445, Dedd, Raf1, Tle4, Sp1, Hypk, Trrap, Rc3h1, Ncbp3, Il17ra, Ern1, Pcnx3, Rnf168, Brd1,
Brpf1, Plcg1, Ints6l, Mlxip, Smpd4, Fxr2, Zbtb5, Qsox2, Smarcd1, Ubr4, Pomt2, Atp13a1, Gga3, Zcchc14, Inppl1, Thrap3, Zc3h18, Akap13, 1700102P08Rik, Arnt, Pias3, Gabrr2, Rab35, Tyk2, Eml3,
Zfp512b, Akna, Zfp609, Git2, Klhl18, Ski, Cables2, Arhgef18, 5031439G07Rik, C2cd3, Rapgef1, Numa1, Relt, Faf2, Pi4ka, Dock2, Trim62, Sf3b4, Ppp4r3a, Taok2, Mtmr3, Dcp1a, Dgcr8, Ric8a, Prkd2,
Mcm3ap, Naa16, Pcsk7, Rbm17, Ilf3, Med12, Paxip1, Arhgef1, Mink1, Ptbp1, Sgsm2, Syngap1, Trappc10, Xpo6, Eif2b5, Zfp384, Ctc1, Smg1, Gmip, Git1, Traf3, Cdc42bpb, Il18bp, Khnyn, Setd2,
Arhgap11a, Zfp652, Numb, Odf2, Arhgef11, Crtc2, Trio, Elmo2, Ppard, Gtf3c2, Atp5pf, Sfmbt2, Rbm19, Zxdc, Zc3h11a, Nup205, Irgq, Crebbp, Trim56, Rpap2, Kansl3, Banp, Med26, Ammecr1l, Celsr3,
Slc6a9, Ddx23, Cyth1, Casp2, U2af2, Stx6, Cnot12, Rbm33, Bcorl1, Llgl1, Kmt2c, Srp14, Kansl1, Wdr26, Atxn7l3, Setdb1, Tfe3, Med15, Nanog, Znfx1, Arid1a, Tm9sf4, Ubn1, Atg16l1, Rit1,
Wdr73, Slc5a3, Kdm4b, Clcn5, Prrc2b, Ralgapb, Tep1, Trmt44, Nlrc5, Itpr3, Lrrc8a, Mrtfa, Cbl, Tgif2, Slfnl1, Btbd7, Ino80, Atp6v0a2, Prpf31, Wdr55, Bicd2, Rassf5, Zfp317, Nup153, Ccdc93,
Gse1, Csrnp2, Itsn2, Knl1, Rnf111, Ticrr, Camta2, Pnpla6, Ube2o, Tent4a, Arid3b, Dcaf1, Wdr33, Dusp7, Mroh1, Trafd1, Ccdc120, Hipk1, Akap8, Kmt2a, Lrch4, Trpc4ap, Jarid2, Med13l, Chd7,
Cep250, Usf1, Htt, Ncoa5, Pkd1, Spen, Dnmt1, Slc7a6, Mafg, Csnk1g1, Dcaf5, Egln2, Trp53bp1, Cox6c, Tcf20, Ankle2, Bms1, Tbc1d20, Pold1, Tnrc6b, Sec61a2, Rcc2, Mdn1, Mtmr1, Cherp,
Thoc2, Dpf2, Brd9, Sik3, Dido1, Bach1, Zfp316, Hnrnpl, N4bp1, Ippk, Szt2, Elk4, Cnot3, Myo18a, Ap1g1, Cpsf7, Ddx5, Samd4b, Ythdf1, Nphp4, Abl2, Rbm4, Elf4, Atp5mk, Ccdc97,
Asxl1, Incenp, Zfc3h1, Phf12, Gmeb1, Pacs1, Scaf4, Tanc2, Mau2, Tbc1d10b, Larp4b, Smad3, Taf4, Cul9, Pcnt, Parp14, Kdm5b, Prpf38a, Cwc25, Sbf1, Qrich1, Arhgap23, Gpat4, Zswim8, Golga3,
Msl3, Lrrk1, Ndst2, Khsrp, Smarcc2, Casc3, Yy1, Coxfa4, Gatad2a, Ssh1, Prdm2, Sh3bp1, Gga2, Fam193a, Otud3
